congenital anomalies of the kidney and urinary tract
Xenopus tropicalis, Alliance of Genome Resources disease annotations

A urinary system disease characterized by structural malformations in the kidney and/or urinary tract containing vesicoureteral reflux.

Identifier: DOID:0080205
Synonyms: CAKUT; congenital anomalies of kidney and urinary tract; CONGENITAL ANOMALY OF KIDNEY AND URINARY TRACT; MCDK; multicystic kidney dysplasia; non-syndromic renal or urinary tract malformation
Parent terms: is a kidney disease; is a vesicoureteral reflux
Child terms with annotated genes: congenital anomalies of the kidney and urinary tract 3 (1); congenital anomalies of the kidney and urinary tract 1 (1); congenital anomalies of the kidney and urinary tract 2 (4); renal coloboma syndrome (1); ureteropelvic junction obstruction (4)
Evidence codes: IEA electronic annotation

Associated genes (7):
- bmp4 (bone morphogenetic protein 4): implicated via orthology, IEA based on BMP4 (Hsa)
- chrna3l (cholinergic receptor, nicotinic alpha 3 like): implicated via orthology, IEA based on CHRNA3 (Hsa)
- hsp70 (heat shock 70kDa protein): implicated via orthology, IEA based on HSPA1B (Hsa)
- hspa1b (heat shock protein family A (Hsp70) member 1B): implicated via orthology, IEA based on HSPA1B (Hsa)
- hspa1l (heat shock protein family A (Hsp70) member 1 like): implicated via orthology, IEA based on HSPA1B (Hsa)
- lifr (LIF receptor subunit alpha): implicated via orthology, IEA based on Lifr (Mmu)
- zng1b (Zn regulated GTPase metalloprotein activator 1B): implicated via orthology, IEA based on Zng1 (Mmu)

Further genes annotated to more specific terms (6):
- timp1 (TIMP metallopeptidase inhibitor 1)
- mmp9.2 (matrix metallopeptidase 9 gene 2)
- dstyk (dual serine/threonine and tyrosine protein kinase)
- nrip1 (nuclear receptor interacting protein 1)
- pax2 (paired box 2)
- tbx18 (T-box 18)
